Organism: Rattus norvegicus
Source: Rat Genome Database disease ontology annotations
Evidence codes: ISO sequence orthology

Genes annotated directly (1):
- Ift27 (intraflagellar transport 27): ISO from OMIM; ISO from ClinVar PMID:24488770

Disease: Bardet-Biedl syndrome 19
A Bardet-Biedl syndrome that has material basis in homozygous mutation in the IFT27 gene on chromosome 22q12.
Identifier: DOID:0110141
Synonyms: BBS19; IFT27-RELATED CONDITION; IFT27-RELATED DISORDERS
Parent terms: is a Bardet-Biedl syndrome
